Organism: Homo sapiens
Source: DisGeNET, all sources
Class: Disease or Syndrome

Score below 0.1, mostly text-mined (29):
IDH1, ICAM1, IDH2, BCR, CXCL8, TGM2, AHR, ANPEP, CD34, CDKN2B, CSF3, CYP1A2, DDIT3, ATN1, CXCL2, HMGB1, IL1B, IL6, MMP2, PDGFRB, PECAM1, MAP2K1, MAP2K7, CCL5, THBD,
CXCR4, WDR26, BCRP3, NCF1

Disease: Retinoic acid syndrome
UMLS: C0860564
